Organism: Danio rerio
Source: Gene Ontology annotations
Aspect: molecular function
Evidence codes: IBA biological aspect of ancestor; IEA electronic annotation

Genes annotated directly (1):
- pomk: enables, IEA; IBA

Further genes annotated to more specific terms (17):
- fggy
- pfkfb4a (6-phosphofructo-2-kinase/fructose-2,6-biphosphatase 4a)
- pfkla (phosphofructokinase, liver a)
- hkdc1 (hexokinase domain containing 1)
- pfkmb (phosphofructokinase, muscle b)
- gck (glucokinase (hexokinase 4))
- gne
- pfkpa (phosphofructokinase, platelet a)
- pfkpb (phosphofructokinase, platelet b)
- pfkfb1 (6-phosphofructo-2-kinase/fructose-2,6-biphosphatase 1)
- nagk
- pfklb (phosphofructokinase, liver b)
- khk (ketohexokinase)
- pfkfb2b (6-phosphofructo-2-kinase/fructose-2,6-biphosphatase 2b)
- galk2 (galactokinase 2)
- pfkfb4b (6-phosphofructo-2-kinase/fructose-2,6-biphosphatase 4b)
- si:dkey-96f10.1 (si:dkey-96f10.1)

GO term: carbohydrate kinase activity
Catalysis of the transfer of a phosphate group, usually from ATP, to a carbohydrate substrate molecule.
Identifier: GO:0019200
Parent terms: is a kinase activity
Child terms with annotated genes: galactokinase activity (1); hexokinase activity (2); ketohexokinase activity (1); phosphofructokinase activity (10); N-acylmannosamine kinase activity (1); D-ribulokinase activity (1); N-acetylgalactosamine kinase activity (1); N-acetylglucosamine kinase activity (1)
